# RAB31

Organism: Homo sapiens
Source: miEAA, NPInter mature

microRNAs (26):
- hsa-miR-1246
- hsa-miR-1252-5p
- hsa-miR-1253
- hsa-miR-1256
- hsa-miR-141-3p
- hsa-miR-200a-3p
- hsa-miR-200c-3p
- hsa-miR-2110
- hsa-miR-221-3p
- hsa-miR-28-3p
- hsa-miR-30b-3p
- hsa-miR-30c-1-3p
- hsa-miR-3174
- hsa-miR-33a-3p
- hsa-miR-512-3p
- hsa-miR-522-3p
- hsa-miR-548p
- hsa-miR-574-3p
- hsa-miR-580-3p
- hsa-miR-590-3p
- hsa-miR-603
- hsa-miR-656-3p
- hsa-miR-7-1-3p
- hsa-miR-7-2-3p
- hsa-miR-802
- hsa-miR-889-3p
